inflammasome-mediated signaling pathway
Rattus norvegicus, Gene Ontology annotations

An intracellular signal transduction pathway that starts with a ligand binding to a pattern recognition receptor (PRR), assembly of the inflammasome complex, leading to the activation of CASP1 and inducing an inflammatory response. In some cases, inflammasome-mediated signal transduction can lead to programmed cell death, such as pyroptosis.

Identifier: GO:0141084
Synonyms: inflammasome-mediated signal transduction
Parent terms: is a cytoplasmic pattern recognition receptor signaling pathway; part of inflammatory response
Child terms with annotated genes: canonical inflammasome complex assembly (7)
Aspect: biological process
Evidence codes: ISO sequence orthology

Genes annotated directly (1):
- Elp6 (elongator acetyltransferase complex subunit 6): acts upstream of or within, ISO

Further genes annotated to more specific terms (7):
- Ccdc92 (coiled-coil domain containing 92)
- Gkn2 (gastrokine 2)
- Kcnj8 (potassium inwardly-rectifying channel, subfamily J, member 8)
- Nlrp1a (NLR family, pyrin domain containing 1A)
- Nlrp3 (NLR family, pyrin domain containing 3)
- Nlrp6 (NLR family, pyrin domain containing 6)
- Pycard (PYD and CARD domain containing)
